# DNAJC2

Organism: Homo sapiens
Source: Harmonizome dataset Hub Proteins Protein-Protein Interactions
Set type: hub protein
Association: protein-hub protein associations from aggregated protein-protein interaction data
Measurement: association by data aggregation

DnaJ (Hsp40) homolog, subfamily C, member 2. This gene is a member of the M-phase phosphoprotein (MPP) family. The gene encodes a phosphoprotein with a J domain and a Myb DNA-binding domain which localizes to both the nucleus and the cytosol. The protein is capable of forming a heterodimeric complex that associates with ribosomes, acting as a molecular chaperone for nascent polypeptide chains as they exit the ribosome. This protein was identified as a leukemia-associated antigen and expression of the gene is upregulated in leukemic blasts. Also, chromosomal aberrations involving this gene are associated with primary head and neck squamous cell tumors. This gene has a pseudogene on chromosome 6. Alternatively spliced variants which encode different protein isoforms have been described. [provided by RefSeq, Jul 2008] (NCBI Entrez Gene Database, 27000)

Genes (63):
ACTR5, AMN1, COG8, CPS1, DNAJC2, ECM2, EFNB1, ELF1, EPHA3, FAU, FCP1, GET4, GINS2, GINS4, GPD2, GPDS1, HEY1, INO80, MMS19, MORF4L1, MPEG1, MRGBP, MRPS5, NABP1, NAT1,
NOM1, NSMCE3, NTSR2, ORC1, PAF1, PDCD11, PEX19, PGK1, POLR1H, PUM3, RIT1, RPL27A, RPL3, RPL30, RPL5, RPS13, RPS3, RPS5, RPS7, SAP30, SART1, SF3A1, SHC1, SKIC3, SMARCC1,
SPSB1, SRRM2, STK25, SUMO1, TAF12, TEAD2, TOM1, TRIP4, TRL-AAG2-1, USP7, VPS72, VSX2, WDR36

Link: http://www.ncbi.nlm.nih.gov/gene/27000
